# TTC4

Organism: Homo sapiens
Source: miEAA, miRTarBase mature

microRNAs (17):
- hsa-miR-1224-3p
- hsa-miR-125a-3p
- hsa-miR-1281
- hsa-miR-1306-5p
- hsa-miR-150-5p
- hsa-miR-186-3p
- hsa-miR-378a-5p
- hsa-miR-3934-5p
- hsa-miR-4485-5p
- hsa-miR-520g-3p
- hsa-miR-520h
- hsa-miR-619-5p
- hsa-miR-640
- hsa-miR-6778-3p
- hsa-miR-6790-3p
- hsa-miR-6821-3p
- hsa-miR-764
